Disease: primary autosomal recessive microcephaly 10
Species: Drosophila melanogaster
Database: Alliance of Genome Resources disease annotations
Description: A primary autosomal recessive microcephaly that has material basis in homozygous or compound heterozygous mutation in the ZNF335 gene on chromosome 20q13.
Identifier: DOID:0070294
Synonyms: MCPH10; MICROCEPHALIC PRIMORDIAL DWARFISM DUE TO ZNF335 DEFICIENCY; ZNF335-RELATED CONDITION
Parent terms: is a autosomal recessive primary microcephaly
Evidence codes: IEA electronic annotation

Associated genes (5):
- CG10366 (uncharacterized protein): implicated via orthology, IEA based on ZNF335 (Hsa)
- CG4282 (uncharacterized protein): implicated via orthology, IEA based on ZNF335 (Hsa)
- CG4707 (uncharacterized protein): implicated via orthology, IEA based on ZNF335 (Hsa)
- CG6254 (uncharacterized protein): implicated via orthology, IEA based on ZNF335 (Hsa)
- CG8388 (uncharacterized protein): implicated via orthology, IEA based on ZNF335 (Hsa)
